Organism: Caenorhabditis elegans
Source: Gene Ontology annotations
Aspect: molecular function
Evidence codes: IBA biological aspect of ancestor

Genes annotated directly (2):
- daf-1 (Cell surface receptor daf-1): enables, IBA
- sma-6 (Serine/threonine-protein kinase receptor sma-6): enables, IBA

GO term: activin binding
Binding to activin, a dimer of inhibin-beta subunits.
Identifier: GO:0048185
Parent terms: is a protein-containing complex binding
